Cell type: Proximal tubule cell, Kidney
Species: Homo sapiens
Database: CellMarker 2.0
Cell Ontology: CL:1000839
Papers: Unveiling COVID-19-associated organ-specific cell types and cell-specific pathway cascade. Briefings in bioinformatics 2020 (PMID 32968798)
Tissue: Kidney
Condition: normal

Marker genes (1):
- ACE2 (angiotensin converting enzyme 2): experiment (PMID 32968798)
